Organism: Macaca mulatta
Source: Gene Ontology annotations
Aspect: biological process
Evidence codes: IEA electronic annotation

Genes annotated directly: involved in, IEA (11):
PFN1, XIRP2, PIK3CA, PAK2, PAK1, C9orf72, CSF3, EVL, HAX1, PAK3, FCHSD2

Further genes annotated to more specific terms (179):
ADD1, GPR65, CYRIA, RAPGEF3, KANK4, CLASP1, RHPN1, ARHGAP35, CCL26, PLEK, SERPINF2, SNX9, BAIAP2L1, HCLS1, EPS8, SH3BP1, SSH1, WASF1, CARMIL1, EPHA1, WDR1, ARHGEF10L, APOA1, TWF1, FHOD3,
CCL11, ADD3, CCN2, DNAI3, FHOD1, CARMIL2, SYNPO2, CAPG, ARPC5, WNT4, RAB40B, CGNL1, CYRIB, NF2, WASF2, ARHGAP28, SH3PXD2B, WAS, RHPN2, ARPC5L, ROCK2, SSH3, ASB2, TGFBR1, VILL,
ARFIP2, PRKCE, ARFIP1, PPM1E, PIK3R1, BAIAP2L2, TGFB3, CDC42EP1, TLR9, FCHSD1, ARF6, LIMCH1, CX3CL1, DLC1, LMOD1, CARMIL3, VIL1, CAPZB, C15orf38, PTK2B, MTPN, NCKAP1, ABL1, PFN3, LOC720791,
CIT, INPP5K, ABITRAM, SWAP70, LMOD2, CORO1A, LIMK1, WASF3, VASP, ACTG1, KANK3, ARHGAP40, BRK1, UBE2D4, KANK2, PRKCD, LOC695267, SLIT2, PHLDB2, RGCC, CLASP2, SSH2, ARHGEF18, TMOD2, AVIL,
MYADM, C7H15orf62, NCK2, ESAM, MTSS1, NCKAP1L, LATS1, HIP1R, WHAMM, CTNNA2, FERMT2, TMOD4, F11R, TWF2, ARHGEF10, ARHGAP6, FLII, DBN1, ROCK1, CAPZA1, TESK1, ACTN2, CAPZA2, HIP1, AP1AR,
ARHGEF15, CYFIP1, PFN2, AP3S2, PPM1F, TMOD3, CDC42EP4, LMOD3, CFL2, ARFGEF1, NAA80, GSN, PICK1, LOC114672186, DAAM2, SORBS3, CTTN, ARAP1, SCIN, CORO1B, MYOC, RASA1, CCDC88A, FER, KANK1,
CCL21, NCK1, GBA2, NDST1, WASHC5, A0A1D5Q2E8, BAG4, ARHGAP18, SYNPO2L, PYCARD, TMOD1, PLEKHG2, ARPIN, PLEKHH2, CDC42, TSC1, CYFIP2, ASAP3, COTL1, PRKN, CAPZA3, ADD2, CRACD, F2RL1, CDC42EP3,
OMA1, BAIAP2, CERS5, NRP1

GO term: regulation of actin filament organization
Any process that modulates the frequency, rate or extent of actin filament organization.
Identifier: GO:0110053
Parent terms: is a regulation of actin cytoskeleton organization; is a regulation of supramolecular fiber organization
Regulates: regulates actin filament organization
Child terms with annotated genes: regulation of actin polymerization or depolymerization (112); regulation of actin filament bundle assembly (71); regulation of actin nucleation (29)
